Organism: Homo sapiens
Source: Enrichr library PFOCR Pathways 2023
Set type: genes read from a pathway figure of a published paper
Resource: https://pfocr.wikipathways.org/

Genes (11):
AIM2, FADD, GSDMD, LTA, NAIP, NAIP2, NLRC4, NLRP1, NLRP1B, NLRP3, NLRP6

Set: PMC6790574 F5
Study: PMC6790574
